Organism: Rattus norvegicus
Source: Gene Ontology annotations
Aspect: molecular function
Evidence codes: IEA electronic annotation; ISS sequence or structural similarity

Genes annotated directly (2):
- Gsto1 (glutathione S-transferase omega 1): enables, IEA
- Gsto2 (glutathione S-transferase omega 2): enables, IEA; ISS

GO term: methylarsonate reductase activity
Catalysis of the reaction: 2 glutathione + H+ + methylarsonate = glutathione disulfide + H2O + methylarsonous acid.
Identifier: GO:0050610
Parent terms: is a oxidoreductase activity, acting on phosphorus or arsenic in donors, disulfide as acceptor
